GO term: glycogen phosphorylase activity
Species: Canis lupus familiaris
Database: Gene Ontology annotations
Description: Catalysis of the reaction: glycogen + phosphate = maltodextrin + alpha-D-glucose 1-phosphate.
Identifier: GO:0008184
Parent terms: is a 1,4-alpha-oligoglucan phosphorylase activity
Aspect: molecular function
Evidence codes: IBA biological aspect of ancestor; IEA electronic annotation

Genes annotated directly (3):
- PYGB (glycogen phosphorylase B): enables, IEA
- PYGL (glycogen phosphorylase L): enables, IEA; IBA
- PYGM (glycogen phosphorylase, muscle associated): enables, IEA; IBA
